Organism: Homo sapiens
Source: Probes & Drugs

Targets (6):
- AMPC: biochemical pActivity 4.0
- CAWG_05553: cellular pActivity 6.0
- CCR1 (C-C motif chemokine receptor 1): cellular pActivity 5.8
- CCR5 (C-C motif chemokine receptor 5): cellular pActivity 4.35
- FBXO3 (F-box protein 3): biochemical pActivity 4.45
- RORC (RAR related orphan receptor C): biochemical pActivity 6.42

Compound: NEOCUPROINE
